# complement activation

Organism: Rattus norvegicus
Source: Gene Ontology annotations
Aspect: biological process
Evidence codes: IBA biological aspect of ancestor; IDA direct assay; IEA electronic annotation; IEP expression pattern; ISO sequence orthology; ISS sequence or structural similarity; NAS non-traceable author statement; TAS traceable author statement

Any process involved in the activation of any of the steps of the complement cascade, which allows for the direct killing of microbes, the disposal of immune complexes, and the regulation of other immune processes; the initial steps of complement activation involve one of three pathways, the classical pathway, the alternative pathway, and the lectin pathway, all of which lead to the terminal complement pathway.

Genes annotated directly (20):
- C1r (complement C1r): involved in, IEA
- C1s (complement C1s): involved in, IEA
- C2 (complement C2): involved in, IDA PMID:6906329; IEA; ISO
- C3 (complement C3): acts upstream of or within, ISO | involved in, IDA PMID:20712003; IEA; IBA; ISO
- C4a (complement C4A (Rodgers blood group)): acts upstream of or within, ISO | involved in, TAS PMID:11773063; IEA; ISS; IBA; 1 more
- C4b (complement C4B): acts upstream of or within, ISO | involved in, TAS PMID:11773063; IEA; ISS; IBA; 1 more
- C5l1 (complement C5 like 1): involved in, IEA
- C6 (complement C6): involved in, ISS; IBA; ISO
- C8a (complement C8 alpha chain): acts upstream of or within, ISO | involved in, IBA; ISO
- C8b (complement C8 beta chain): involved in, ISS; IBA; IEA; ISO
- C8g (complement C8 gamma chain): involved in, IEA; ISO
- C9 (complement C9): involved in, ISS; IBA; ISO
- Cfb (complement factor B): involved in, IDA PMID:6906329; IEA; ISO
- Cfh (complement factor H): acts upstream of or within, ISO | involved in, IEP PMID:12911541; IBA; ISO
- Cfhr1 (complement factor H-related 1): involved in, IBA
- Cfhr2 (complement factor H-related 2): involved in, IBA
- Cfhr4 (complement factor H-related 4): involved in, IBA
- Cr1l (complement C3b/C4b receptor 1 like): acts upstream of or within, ISO
- Masp1 (MBL associated serine protease 1): involved in, NAS PMID:12847554; IEA
- Masp2 (MBL associated serine protease 2): involved in, NAS PMID:10586086; IEA

Genes annotated directly: involved in, ISO (4):
C5, Cfi, C7, Colec11

Further genes annotated to more specific terms (18):
ENSRNOG00000070986, Mbl2, C1qa, Igh-6, Cfp, Krt1, Igg-2a, Fcnb, C1qc, Gzmk, Cfd, Fcna, C1qb, Crp, Cr2, Mbl1, Colec10, Cd69

Identifier: GO:0006956
Synonyms: complement cascade; complement response
Parent terms: is a immune effector process; is a activation of immune response; is a humoral immune response
Child terms with annotated genes: complement activation, lectin pathway (16); activation of membrane attack complex (3); complement activation, alternative pathway (9); complement activation, classical pathway (15); complement activation, GZMK pathway (13)
